Kinase: MAST2 (microtubule associated serine/threonine kinase 2)
Species: Homo sapiens
Database: KEA3, BioGRID 2021 library
Content: binding partners from BioGRID

Interacting proteins (36):
- ACTN2 (actinin alpha 2)
- APP (amyloid beta precursor protein)
- BICD2 (BICD cargo adaptor 2)
- BIRC3 (baculoviral IAP repeat containing 3)
- BRPF3 (bromodomain and PHD finger containing 3)
- BTRC (beta-transducin repeat containing E3 ubiquitin protein ligase)
- CDHR2 (cadherin related family member 2)
- EGFR (epidermal growth factor receptor)
- FBXW11 (F-box and WD repeat domain containing 11)
- GAN (gigaxonin)
- GCN1 (GCN1 activator of EIF2AK4)
- H3-7 (H3.7 histone (putative))
- HSP90AA1 (heat shock protein 90 alpha family class A member 1)
- KIF23 (kinesin family member 23)
- LATS1 (large tumor suppressor kinase 1)
- MXRA7 (matrix remodeling associated 7)
- PTEN (phosphatase and tensin homolog)
- RASSF1 (Ras association domain family member 1)
- RPS6KA1 (ribosomal protein S6 kinase A1)
- SH3GL2 (SH3 domain containing GRB2 like 2, endophilin A1)
- SMN1 (survival of motor neuron 1, telomeric)
- SNTB2 (syntrophin beta 2)
- SRPK2 (SRSF protein kinase 2)
- STK36 (serine/threonine kinase 36)
- SUMO2 (small ubiquitin like modifier 2)
- TK1 (thymidine kinase 1)
- TPM1 (tropomyosin 1)
- TPM2 (tropomyosin 2)
- TPM3 (tropomyosin 3)
- TRAF2 (TNF receptor associated factor 2)
- TRAF6 (TNF receptor associated factor 6)
- TTN (titin)
- VIRMA (vir like m6A methyltransferase associated)
- YWHAB (tyrosine 3-monooxygenase/tryptophan 5-monooxygenase activation protein beta)
- YWHAE (tyrosine 3-monooxygenase/tryptophan 5-monooxygenase activation protein epsilon)
- ZNF417 (zinc finger protein 417)
